Organism: Homo sapiens
Source: Harmonizome dataset COMPARTMENTS Text-mining Protein Localization Evidence Scores
Set type: cellular component
Association: protein-cellular component associations from automated text-mining of biomedical literature
Measurement: association by text-mining

Genes (18):
- PFDN5 (prefoldin subunit 5)
- PFDN1 (prefoldin subunit 1)
- MCEE (methylmalonyl-CoA epimerase)
- PFDN2 (prefoldin subunit 2)
- VBP1 (VHL binding protein 1)
- POLR2E (RNA polymerase II, I and III subunit E)
- GSTO1 (glutathione S-transferase omega 1)
- SRCAP (Snf2 related CREBBP activator protein)
- MSH4 (mutS homolog 4)
- CPN1 (carboxypeptidase N subunit 1)
- RUVBL2 (RuvB like AAA ATPase 2)
- TRRAP (transformation/transcription domain associated protein)
- SNORA29 (small nucleolar RNA, H/ACA box 29)
- MSH2 (mutS homolog 2)
- KAT5 (lysine acetyltransferase 5)
- HTT (huntingtin)
- HSPD1 (heat shock protein family D (Hsp60) member 1)
- CS (citrate synthase)

Gene list: prefoldin complex
A multisubunit chaperone that is capable of delivering unfolded proteins to cytosolic chaperonin, which it acts as a cofactor for. In humans, the complex is a heterohexamer of two PFD-alpha and four PFD-beta type subunits. In Saccharomyces cerevisiae, it also acts in the nucleus to regulate the rate of elongation by RNA polymerase II via a direct effect on histone dynamics. (Gene Ontology, GO_0016272)
